Regulator: SP100 (SP100 nuclear body protein)
Species: Homo sapiens
Database: RegNetwork

Targets (9):
- UBE2I (ubiquitin conjugating enzyme E2 I)
- CASP8AP2 (caspase 8 associated protein 2)
- HIPK2 (homeodomain interacting protein kinase 2)
- SNIP1 (Smad nuclear interacting protein 1)
- ETS1 (ETS proto-oncogene 1, transcription factor)
- SUMO1 (small ubiquitin like modifier 1)
- SUMO2 (small ubiquitin like modifier 2)
- CBX3 (chromobox 3)
- ARID3A (AT-rich interaction domain 3A)
